centrosome duplication
Danio rerio, ZFIN single-gene phenotypes, by affected structure or process

The replication of a centrosome, a structure comprised of a pair of centrioles and peri-centriolar material from which a microtubule spindle apparatus is organized.

Identifier: GO:0051298
Synonyms: centrosome replication
Parent terms: is a cell cycle process; part of centrosome cycle
Child terms with annotated genes: centriole replication (1)
Aspect: biological process

Genes whose perturbation gives this phenotype (3):
- aurka (aurora kinase A): (decreased occurrence) WT + MO1-aurka ZDB-PUB-130204-4
- cfy: (decreased occurrence) cfy<mi1/mi1> ZDB-PUB-170512-6
- sass6 (SAS-6 centriolar assembly protein): (disrupted) sass6<p37mfa/+> (AB/TU) ZDB-PUB-071029-7
